PMC7744782-Table 3.xlsx-SVZa-DE-UP genes-Unnamed 2
Homo sapiens, Enrichr library Rummagene signatures

Study: PMC7744782
Set type: gene sets mined from supplementary tables of open-access papers
Resource: https://rummagene.com/

Labelled up (480):
ABCD3, ABHD17B, ABHD4, ABL1, ABLIM3, ABTB2, ACOT6, ADCY8, ADD3, ADRA1A, AGPAT4, AJM1, ALPL, ANGPT1, ANKRD40, APLN, APLNR, ARHGAP31, ARHGEF18, ARHGEF40, ARSB, ASCL1, ATF7, ATL3, ATP1A4,
ATP5MG, ATP5MGL, ATXN1L, BBX, BCAN, BDNF, BLM, BMPR1A, BROX, C1QTNF9, C1QTNF9B, C2, C4A, C4B, C4B_2, CABP4, CACNG7, CALB2, CAPN10, CAPNS2, CARD14, CBLN3, CCDC80, CCR6, CD38,
CD44, CDC42EP4, CDCA8, CDH13, CDH20, CDH4, CDHR1, CDKAL1, CECR2, CERS3, CHI3L1, CHN2, CHST3, CHST8, CILK1, CIP2A, CLCN2, CLIP2, CLU, CNDP1, CNMD, CNTN1, COLGALT2, CORO1B, CORO1C,
CPNE2, CRYBB2, CSF1, CSNK1D, CTDSP1, CUX1, CXXC5, CYB5R3, CYP26B1, DAB1, DAZAP2, DCAF8, DCLK2, DDR1, DENND5A, DEPP1, DESI1, DIP2A, DIPK1C, DIXDC1, DLG5, DLX2, DMAC2L, DNM2, DOCK1,
DPP3, DRAXIN, DSCAML1, DUSP16, DUSP4, ECT2, EFCAB14, EFNB1, EHMT1, ELAVL3, ELAVL4, ELMO1, ELOVL2, ENTPD5, EPC1, EPHB2, EPS15, ETV3, EWSR1, FAM107A, FAM124A, FAM163B, FAM168A, FANCD2, FERMT2,
FEZ1, FGFR2, FICD, FITM2, FKBP9, FLCN, FLNA, FLNC, FMO4, FNBP1, FOXRED2, FRMD5, FXYD3, FYCO1, FZD5, GAB2, GAB4, GALC, GAN, GAREM1, GATM, GCFC2, GFAP, GIPR, GJA1,
GNA11, GNA12, GNAI2, GNAO1, GPAT2, GPM6B, GPR161, GPR17, GPR173, GPR37L1, GPRC5B, GPSM1, GREB1, GRIK4, GRIN3A, GSTCD, H2BC18, HACD2, HFE, HGF, HHIPL1, HIP1, HMBOX1, HNMT, HNRNPUL1,
HS3ST3A1, HSPA1L, HSPA2, ICOSLG, IFIT2, IGFBP5, IL4I1, IL4R, IL6ST, IL9, INPP1, INTS6, IP6K2, IQGAP1, ITGB1, ITGB8, ITPK1, JAKMIP3, JUN, KANK1, KCNE4, KCNJ10, KCNQ4, KCTD20, KCTD4,
KEAP1, KIAA1755, KIF13A, KIF2A, KIRREL3, KLF11, KLF6, KLHL32, KREMEN1, KRT19, LARP6, LDLRAD3, LFNG, LGALS3, LIMK2, LIMS1, LINS1, LIX1, LIX1L, LRFN2, LRP6, LRRC55, LRRC8C, LZIC, MAGI1,
MALT1, MAML2, MAML3, MAP6D1, MAP7D3, MAPRE2, MARCHF8, MASP1, MATN2, MAX, MCM5, MCM6, MDGA1, MEGF10, MEGF9, MEX3A, MEX3B, MEX3D, MLC1, MMD2, MMP28, MPDZ, MROH8, MSX2, MTCL2,
MVB12B, MYH6, NACC2, NAV1, NCAM1, NCAN, NDST1, NECTIN1, NEK4, NEK6, NEO1, NES, NFASC, NFIC, NFIX, NLGN3, NOL4L, NPFFR1, NR4A3, NRBP2, NTM, NTN4, NUAK1, NUP214, NXNL2,
ODF2, OGFRL1, OTUD7A, P2RX7, PAK4, PALLD, PAQR8, PATZ1, PBLD, PCDH15, PCDHA10, PCDHA13, PCDHA3, PCDHA4, PCDHA6, PCDHA8, PCDHGA1, PCDHGA10, PCDHGA11, PCDHGA12, PCDHGA2, PCDHGA3, PCDHGA4, PCDHGA5, PCDHGA6,
PCDHGA7, PCDHGA8, PCDHGA9, PCDHGB1, PCDHGB2, PCDHGB4, PCDHGB5, PCDHGB6, PCDHGB7, PCDHGB8P, PCDHGC3, PCDHGC4, PCSK6, PCYT1A, PCYT1B, PFKFB2, PGAP4, PGM2, PHACTR4, PHF12, PHF21B, PHKG1, PIAS4, PIK3IP1, PKP2,
PLPP7, PML, PMP2, POFUT1, POFUT4, POLM, POLR2A, POU3F3, PPFIA1, PPFIBP1, PPL, PPM1K, PREX1, PROZ, PRPH, PRXL2C, PTTG1IP, PXDC1, PXK, QKI, RAB3IL1, RALGPS1, RBM34, RBPJ, RDX,
RECQL5, REST, RFC3, RFTN2, RFX4, RGR, RHOBTB3, RHPN2, RHPN2P1, RNF182, RNF19A, RNLS, RRAGC, RRH, RRP8, RTN4RL2, RUFY2, SAMD14, SAMD4B, SCAMP2, SCARA3, SCGN, SCNM1, SCP2, SCUBE2,
SELENBP1, SEMA5A, SEMA6D, SEPTIN9, SERINC3, SERPINB6, SF1, SFRP4, SIRPB1, SIRPG, SLC10A7, SLC25A44, SLC25A48, SLC26A5, SLC35E2A, SLC35E2B, SLC38A10, SLC44A3, SLITRK1, SMAD9, SNX12, SNX19, SOX4, SP1, SP8,
SP9, SPARC, SPATA6, SPECC1, SPG7, SPHKAP, SPRING1, SPTLC1, SRCIN1, SRPX, ST6GALNAC3, STARD3, STEAP3, SYNE3, SYT17, TAB1, TAF13, TAF5L, TCERG1L, TCF12, TCF4, TCOF1, TCP11L1, TCP11L2, TEX14,
THEM4, THRA, TJP2, TLE2, TLN1, TLR3, TMEM41B, TMEM87A, TMPO, TMTC2, TNC, TNR, TP53I11, TPGS2, TRAF6, TRAFD1, TRIL, TRIM14, TRIM56, TRIOBP, TSLIG3B, TSPAN11, TTLL1, TTLL11, TUB,
TUBB6, TXNIP, ULK2, UNC5B, UTS2B, UVSSA, VANGL2, VWA5A, WASF2, WDFY2, WLS, WWTR1, XYLB, YES1, ZBED3, ZBTB16, ZBTB25, ZDHHC3, ZFP57, ZFP64, ZMIZ1, ZNF281, ZNF383, ZNF397, ZNF423,
ZNF496, ZNF607, ZNF704, ZSCAN12, ZSCAN2
